# chemical compound accumulation: decreased (phosphatidyl-L-serine)

Organism: Saccharomyces cerevisiae S288C
Source: Saccharomyces Genome Database phenotype annotations

Genes whose perturbation gives this phenotype (13):
- ZRT1 (high-affinity Zn(2+) transporter ZRT1): null, classical genetics, reduction in PE levels by 49%, while levels are elevated in wt cells after cadmium treatment PMID:26999708
- IST2 (Ist2p): null, classical genetics, 50% decrease in total cellular phosphatidylserine levels PMID:41474610
- CDC4 (SCF ubiquitin ligase complex subunit CDC4): conditional, classical genetics PMID:6337878
- HMG1 (hydroxymethylglutaryl-CoA reductase (NADPH) HMG1): overexpression, classical genetics, reduction in the proportion of phosphatidylserine, a membrane phospholipid PMID:37154843
- CDC28 (cyclin-dependent serine/threonine-protein kinase CDC28): conditional, classical genetics PMID:6337878
- FSH1 (putative serine hydrolase): overexpression, classical genetics, significant reduction in the levels of phosphatidylserine PMID:32920715
- MGL2 (putative carboxylic ester hydrolase): overexpression, classical genetics PMID:26991558
- NDC1 (Ndc1p): overexpression, classical genetics, reduction in the proportion of phosphatidylserine, a membrane phospholipid PMID:37154843
- CDC7 (serine/threonine protein kinase CDC7): conditional, classical genetics PMID:6337878
- OXA1 (membrane insertase OXA1): null, classical genetics PMID:17976194
- PSD2 (phosphatidylserine decarboxylase 2): null, classical genetics PMID:17976194
- ATG15 (triglyceride lipase ATG15): overexpression, classical genetics PMID:27543826
- PSD1 (phosphatidylserine decarboxylase 1): null, classical genetics PMID:17976194

Parent terms: is a chemical compound accumulation: decreased
